Phenotype: resistance to chemicals: increased (staurosporine)
Species: Saccharomyces cerevisiae S288C
Database: Saccharomyces Genome Database phenotype annotations
Parent terms: is a resistance to chemicals: increased

Genes whose perturbation gives this phenotype (22):
- CDC40 (Cdc40p): reduction of function, systematic mutation set PMID:34663920
- ENO1 (phosphopyruvate hydratase ENO1): reduction of function, systematic mutation set PMID:34663920
- GLO3 (ADP-ribosylation factor GTPase-activating protein): reduction of function, systematic mutation set PMID:34663920
- PIL1 (lipid-binding protein PIL1): reduction of function, systematic mutation set PMID:34663920
- RPL21B (60S ribosomal protein eL21 RPL21B): gain of function, large-scale survey, mutant allele is a precise deletion of the intron PMID:22000012
- RPL23A (60S ribosomal protein uL14 RPL23A): gain of function, large-scale survey, mutant allele is a precise deletion of the intron PMID:22000012
- RPL23B (60S ribosomal protein uL14 RPL23B): gain of function, large-scale survey, mutant allele is a precise deletion of the intron PMID:22000012
- RPL28 (60S ribosomal protein uL15 RPL28): gain of function, large-scale survey, mutant allele is a precise deletion of the intron PMID:22000012
- RPL33B (60S ribosomal protein eL33 RPL33B): null, classical genetics PMID:22000012
- RPL34A (60S ribosomal protein eL34 RPL34A): null, classical genetics PMID:22000012
- RPL34B (60S ribosomal protein eL34 RPL34B): null, classical genetics PMID:22000012
- RPL35B (60S ribosomal protein uL29 RPL35B): null, classical genetics PMID:22000012
- RPL37A (60S ribosomal protein eL37 RPL37A): gain of function, large-scale survey, mutant allele is a precise deletion of the intron PMID:22000012
- RPP1B (ribosomal protein P1 RPP1B): gain of function, large-scale survey, mutant allele is a precise deletion of the intron PMID:22000012
- RPS11A (40S ribosomal protein uS17 RPS11A): gain of function, large-scale survey, mutant allele is a precise deletion of the intron PMID:22000012
- RPS14B (40S ribosomal protein uS11 RPS14B): gain of function, large-scale survey, mutant allele is a precise deletion of the intron PMID:22000012
- SCH9 (serine/threonine protein kinase SCH9): reduction of function, systematic mutation set PMID:34663920
- SIC1 (cyclin-dependent protein serine/threonine kinase inhibiting protein SIC1): reduction of function, systematic mutation set PMID:34663920
- SKY1 (serine/threonine protein kinase SKY1): reduction of function, systematic mutation set PMID:34663920
- SLA1 (cytoskeletal protein-binding protein SLA1): reduction of function, systematic mutation set PMID:34663920
- SSK2 (mitogen-activated protein kinase kinase kinase SSK2): reduction of function, systematic mutation set PMID:34663920
- VMA2 (H(+)-transporting V1 sector ATPase subunit B): reduction of function, systematic mutation set PMID:34663920
